Set: regulation of cation channel activity
Species: Homo sapiens
Database: Harmonizome dataset GO Biological Process Annotations 2025
Description: Any process that modulates the frequency, rate or extent of cation channel activity. (Gene Ontology, GO_2001257)
Link: http://amigo.geneontology.org/amigo/term/GO:2001257
Set type: biological process
Association: gene-biological process associations from curated gene annotations
Measurement: association by literature curation

Genes (28):
CACNB4, AHNAK, EPX, ANK3, JPH4, ANK2, KCNAB1, ASPH, FKBP1A, DMD, EDNRA, VAMP2, JPH3, EDN1, HPCA, ITGB1, STAC, JPH2, SELENON, MMP9, FGF12, SLMAP, JPH1, HOMER1, ACTN2,
CAMK2D, CALM1, CTSS
